# negative regulation of cardiac chamber formation

Organism: Mus musculus
Source: Gene Ontology annotations
Aspect: biological process
Evidence codes: IMP mutant phenotype

Any process that stops, prevents or reduces the frequency, rate or extent of cardiac chamber formation.

Genes annotated directly (1):
- Tbx2 (T-box 2): involved in, IMP PMID:15042700

Identifier: GO:1901211
Synonyms: down regulation of cardiac chamber formation; down regulation of heart chamber formation; down-regulation of cardiac chamber formation; down-regulation of heart chamber formation; downregulation of cardiac chamber formation; downregulation of heart chamber formation
Parent terms: is a negative regulation of developmental process; is a regulation of cardiac chamber formation
Regulates: negatively regulates cardiac chamber formation
